Relations of Homo sapiens PPP4R3B in MSigDB transcription factor motif sets, through Pathway Commons

PPP4R3B has its expression controlled by AR; ELF1; FOXO4; IRF1; LMO2; MYOD1; NR1H3; SPI1; STAT6; TCF3; TFCP2; TLX2; YY1.